Set: TG(14:0/22:5(7Z,10Z,13Z,16Z,19Z)/22:1(13Z))
Species: Homo sapiens
Database: Harmonizome dataset HMDB Metabolites of Enzymes
Link: http://www.hmdb.ca/metabolites/HMDB42884
Set type: metabolite
Association: protein-metabolite associations by manual literature curation
Measurement: association by literature curation

Genes (34):
APOA1, APOA4, APOA5, APOB, APOC3, APOE, CD36, CEL, CES1, CETP, CPT1A, CPT1B, CPT2, DGAT1, DGAT2, LIPA, LIPC, LIPE, LIPF, LIPG, LPL, MGLL, MOGAT1, MOGAT2, MOGAT3,
MTTP, P4HB, PLB1, PNLIP, PNLIPRP1, PNLIPRP2, PNPLA3, PNPLA4, SLC27A1
